Organism: Danio rerio
Source: Gene Ontology annotations
Aspect: biological process
Evidence codes: IBA biological aspect of ancestor; IEA electronic annotation; ISS sequence or structural similarity

Genes annotated directly (4):
- airim (AFG2 interacting ribosome maturation factor): involved in, ISS
- pak1ip1 (PAK1 interacting protein 1): involved in, ISS
- sdad1 (SDA1 domain containing 1): involved in, IEA; IBA
- tma16 (translation machinery associated 16 homolog): involved in, ISS

Genes annotated directly: involved in, IBA (6):
nip7 noc2l nop16 npm1a npm1b rsl24d1

Genes annotated directly: involved in, IEA (5):
bop1 eif6 pes1 wdr12 znf622

Further genes annotated to more specific terms (18):
rpf1, mtg1, nol9, mrm2, gtpbp10, nop2, las1l, mak16, malsu1, brix1, urb1, rpl35, nop53, tsr2, nsa2, rrp15, ddx55, mdn1

GO term: ribosomal large subunit biogenesis
A cellular process that results in the biosynthesis of constituent macromolecules, assembly, and arrangement of constituent parts of a large ribosomal subunit; includes transport to the sites of protein synthesis.
Identifier: GO:0042273
Synonyms: ribosomal large subunit biogenesis and assembly
Parent terms: is a ribonucleoprotein complex biogenesis; part of ribosome biogenesis
Child terms with annotated genes: ribosomal large subunit assembly (8); maturation of LSU-rRNA (16)
